Organism: Saccharomyces cerevisiae S288C
Source: Gene Ontology annotations
Aspect: biological process
Evidence codes: IMP mutant phenotype

Genes annotated directly (1):
- CMR2 (Cmr2p): involved in, IMP (part of response to osmotic stress; part of vacuole fusion) PMID:35766356

Further genes annotated to more specific terms (1):
- PAH1 (phosphatidate phosphatase PAH1)

GO term: diacylglycerol metabolic process
The chemical reactions and pathways involving diacylglycerol, a glyceride in which any two of the R groups (positions not specified) are acyl groups while the remaining R group can be either H or an alkyl group.
Identifier: GO:0046339
Synonyms: diacylglycerol metabolism; diglyceride metabolism
Parent terms: is a acylglycerol metabolic process
Child terms with annotated genes: diacylglycerol biosynthetic process (1)
